# PMC8256360-JCMM-25-6318-s002.docx-0-BUB1B BUB1B

Organism: Homo sapiens
Source: Enrichr library Rummagene kinases
Set type: gene sets mined from supplementary tables of open-access papers
Resource: https://rummagene.com/

Genes (27):
CALR, CANX, CC2D2A, CCDC28B, CD96, CDC73, CDKN1C, CEP164, CEP290, CEP41, CEP55, CEP57, CEP83, CFAP418, CHRM3, CKAP4, COL4A1, COL4A2, COL4A4, COMT, CPT2, CSPP1, DCDC2, DDOST, DHCR7,
DNAJB11, DNAJB9

Study: PMC8256360
